Organism: Homo sapiens
Source: Harmonizome dataset DISEASES Text-mining Gene-Disease Association Evidence Scores 2025
Set type: disease
Association: gene-disease associations from automated text-mining of biomedical literature
Measurement: association by text-mining

Genes (44):
- PMP22 (peripheral myelin protein 22)
- CKMT2 (creatine kinase, mitochondrial 2)
- CKMT1B (creatine kinase, mitochondrial 1B)
- CKB (creatine kinase B)
- CKM (creatine kinase, M-type)
- SEPTIN9 (septin 9)
- OR5H15 (olfactory receptor family 5 subfamily H member 15)
- NFASC (neurofascin)
- OR2G3 (olfactory receptor family 2 subfamily G member 3)
- MAG (myelin associated glycoprotein)
- OR8K5 (olfactory receptor family 8 subfamily K member 5)
- OR6M1 (olfactory receptor family 6 subfamily M member 1)
- OR2L2 (olfactory receptor family 2 subfamily L member 2)
- GBE1 (1,4-alpha-glucan branching enzyme 1)
- DPYSL5 (dihydropyrimidinase like 5)
- CRP (C-reactive protein)
- OR5AR1 (olfactory receptor family 5 subfamily AR member 1)
- NEFL (neurofilament light chain)
- MB (myoglobin)
- MPZL1 (myelin protein zero like 1)
- OR14J1 (olfactory receptor family 14 subfamily J member 1)
- GAD2 (glutamate decarboxylase 2)
- SCN9A (sodium voltage-gated channel alpha subunit 9)
- PNMA2 (PNMA family member 2)
- CNTN1 (contactin 1)
- MUSK (muscle associated receptor tyrosine kinase)
- PIK3C2A (phosphatidylinositol-4-phosphate 3-kinase catalytic subunit type 2 alpha)
- IL6 (interleukin 6)
- NGF (nerve growth factor)
- RNMT (RNA guanine-7 methyltransferase)
- OR51V1 (olfactory receptor family 51 subfamily V member 1)
- F3 (coagulation factor III, tissue factor)
- PRTN3 (proteinase 3)
- INS (insulin)
- ACE (angiotensin I converting enzyme)
- ACE2 (angiotensin converting enzyme 2)
- SCN4A (sodium voltage-gated channel alpha subunit 4)
- NEFH (neurofilament heavy chain)
- MOG (myelin oligodendrocyte glycoprotein)
- LGI1 (leucine rich glioma inactivated 1)
- NETO1 (neuropilin and tolloid like 1)
- GDNF (glial cell derived neurotrophic factor)
- TRPV1 (transient receptor potential cation channel subfamily V member 1)
- DCAF8 (DDB1 and CUL4 associated factor 8)

Gene list: Plexopathy
